microRNA set: Phactr1
Species: Mus musculus
Database: miEAA, miRTarBase mature

microRNAs (5):
mmu-miR-136-5p mmu-miR-7b-5p mmu-miR-326-3p mmu-miR-330-5p mmu-miR-692
